Organism: Mus musculus
Source: miEAA, NPInter mature

microRNAs (10):
mmu-miR-1193-3p, mmu-miR-299a-5p, mmu-miR-302c-3p, mmu-miR-351-5p, mmu-miR-370-3p, mmu-miR-500-3p, mmu-miR-501-3p, mmu-miR-6367, mmu-miR-6394, mmu-miR-6540-5p

microRNA set: NONMMUG015097
